Organism: Homo sapiens
Source: Harmonizome dataset GO Biological Process Annotations 2025
Set type: biological process
Association: gene-biological process associations from curated gene annotations
Measurement: association by literature curation

Genes (8):
APOE NLGN1 SHANK3 GPHN SHISA7 NRXN1 LHFPL3 RELN

Gene set: neurotransmitter-gated ion channel clustering
The receptor clustering process in which neurotransmitter-gated ion channels are localized to distinct domains in the cell membrane. (Gene Ontology, GO_0072578)
Link: http://amigo.geneontology.org/amigo/term/GO:0072578
